# fth1

Organism: Homo sapiens
Source: Harmonizome dataset GeneRIF Biological Term Annotations
Set type: biological term
Association: gene-biological term associations from literature-supported statements describing functions of genes
Measurement: association by literature curation

ferritin, heavy polypeptide 1. This gene encodes the heavy subunit of ferritin, the major intracellular iron storage protein in prokaryotes and eukaryotes. It is composed of 24 subunits of the heavy and light ferritin chains. Variation in ferritin subunit composition may affect the rates of iron uptake and release in different tissues. A major function of ferritin is the storage of iron in a soluble and nontoxic state. Defects in ferritin proteins are associated with several neurodegenerative diseases. This gene has multiple pseudogenes. Several alternatively spliced transcript variants have been observed, but their biological validity has not been determined. [provided by RefSeq, Jul 2008] (NCBI Entrez Gene Database, 2495)

Genes (3):
- AAAS (aladin WD repeat nucleoporin)
- FTH1 (ferritin heavy chain 1)
- FTL (ferritin light chain)
